Disease: Van der Woude Syndrome 1
Species: Rattus norvegicus
Database: Rat Genome Database disease ontology annotations
Description: A van der Woude syndrome caused by heterozygous mutation in the gene encoding interferon regulatory factor-6 (IRF6) on chromosome 1q32.
Identifier: DOID:9009396
Synonyms: VWS1
Parent terms: is a Van der Woude syndrome
Evidence codes: ISO sequence orthology

Genes annotated directly (3):
- Cacna1e (calcium voltage-gated channel subunit alpha1 E): ISO from ClinVar PMID:17660294
- Grhl3 (grainyhead-like transcription factor 3): ISO from ClinVar PMID:25741868
- Irf6 (interferon regulatory factor 6): ISO from OMIM; ISO from ClinVar PMID:12219090
